Organism: Homo sapiens
Source: Harmonizome dataset GO Biological Process Annotations 2025
Set type: biological process
Association: gene-biological process associations from curated gene annotations
Measurement: association by literature curation

Genes (57):
- CHMP2B (charged multivesicular body protein 2B)
- CHMP6 (charged multivesicular body protein 6)
- CHMP1B (charged multivesicular body protein 1B)
- VPS4A (vacuolar protein sorting 4 homolog A)
- SKA2 (spindle and kinetochore associated complex subunit 2)
- ZW10 (zw10 kinetochore protein)
- CHMP7 (charged multivesicular body protein 7)
- KPNB1 (karyopherin subunit beta 1)
- BOD1 (biorientation of chromosomes in cell division 1)
- NDC80 (NDC80 kinetochore complex component)
- CCNB1 (cyclin B1)
- PINX1 (PIN2 (TERF1) interacting telomerase inhibitor 1)
- CHAMP1 (chromosome alignment maintaining phosphoprotein 1)
- SEH1L (SEH1 like nucleoporin)
- EML3 (EMAP like 3)
- CEP55 (centrosomal protein 55)
- RNF103-CHMP3 (RNF103-CHMP3 readthrough)
- CHMP2A (charged multivesicular body protein 2A)
- CHMP5 (charged multivesicular body protein 5)
- KIF14 (kinesin family member 14)
- CDCA5 (cell division cycle associated 5)
- KIF2C (kinesin family member 2C)
- MIS12 (MIS12 kinetochore complex component)
- CENPC (centromere protein C)
- SKA3 (spindle and kinetochore associated complex subunit 3)
- PIBF1 (progesterone immunomodulatory binding factor 1)
- CHMP4C (charged multivesicular body protein 4C)
- CUL3 (cullin 3)
- MAD1L1 (mitotic arrest deficient 1 like 1)
- AURKB (aurora kinase B)
- RMDN1 (regulator of microtubule dynamics 1)
- CHMP1A (charged multivesicular body protein 1A)
- SPDL1 (spindle apparatus coiled-coil protein 1)
- NUDC (nuclear distribution C, dynein complex regulator)
- NUP62 (nucleoporin 62)
- CDC23 (cell division cycle 23)
- CDCA8 (cell division cycle associated 8)
- CDT1 (chromatin licensing and DNA replication factor 1)
- KIF18A (kinesin family member 18A)
- KIFC1 (kinesin family member C1)
- TTK (TTK protein kinase)
- ANKRD53 (ankyrin repeat domain 53)
- NUF2 (NUF2 component of NDC80 kinetochore complex)
- BECN1 (beclin 1)
- SKA1 (spindle and kinetochore associated complex subunit 1)
- CCDC66 (coiled-coil domain containing 66)
- PSRC1 (proline and serine rich coiled-coil 1)
- RRS1 (regulator of ribosome synthesis 1)
- KIF22 (kinesin family member 22)
- CHMP4B (charged multivesicular body protein 4B)
- VPS4B (vacuolar protein sorting 4 homolog B)
- CENPE (centromere protein E)
- MAPRE1 (microtubule associated protein RP/EB family member 1)
- EML4 (EMAP like 4)
- PDCD6IP (programmed cell death 6 interacting protein)
- DCTN2 (dynactin subunit 2)
- RAB11A (RAB11A, member RAS oncogene family)

Gene list: mitotic metaphase chromosome alignment
Link: http://amigo.geneontology.org/amigo/term/GO:0007080
